# rizatriptan

Organism: Homo sapiens
Source: DSigDB
Evidence: text mining of abstracts

Genes named with it (1):
- HTR1B (5-hydroxytryptamine receptor 1B): PMID 24288104, 22460943, 23483096, 23196486, 24108308
